Disease: Long Qt Syndrome 2
Species: Homo sapiens
Database: DisGeNET, all sources
UMLS: C3150943
Class: Disease or Syndrome

Score 0.3 or more (3):
KCNH2, ALG10, ALG10B

Score 0.1 to 0.3 (1):
- KCNQ1 (potassium voltage-gated channel subfamily Q member 1)

Score below 0.1, mostly text-mined (9):
KCNE1 SCN5A ADRA1A GOLGA2 HSP90AA1 PRL RYR2 SCD RAB11B
